microRNA set: UGAAUUA
Species: Homo sapiens
Database: miEAA, miRBase Seed family mature

microRNAs (1):
hsa-miR-183-3p
